# SOX17 (SRY-box transcription factor 17)

Organism: Homo sapiens
Source: ChEA3, ARCHS4 co-expression library
Content: the 300 genes whose expression follows the factor's most closely across public RNA-seq samples

Co-expressed genes (300):
NANOS3, LEFTY1, RAB15, CDH5, IRX6, UTF1, COL23A1, SOX18, PDPN, FGF17, DLL4, MMRN2, TIE1, FAM20A, BCL6B, ROBO4, ACVRL1, HSPG2, LAPTM4B, ECSCR, GATA6, ADGRL4, GSC, MYBL2, CD93,
KANK3, CLEC14A, VWA1, PLXND1, CRYGEP, KDR, APLN, ESM1, COL4A2, C2CD4B, DOCK6, RASIP1, DGCR6, MCAM, KLRG2, SLCO2A1, FGF16, CYP26A1, COL18A1, RHOB, PLPP1, RAMP2, COL4A1, VWF, GATA4,
CCKBR, NPR1, SMAD6, RASD1, PDGFB, PCDH12, CACNA2D2, MSX2, GJA4, MYCT1, CLDN16, HHIP, WNT2, PYY, PECAM1, TEK, NANOG, DCPH1, FGD5, SERPINH1, HYAL2, LAMA4, LAPTM4A, TENT5B, FAM43A,
LEFTY2, FLT4, ECE1, P3H2, ABCD1P5, HSPA12B, PTPRB, CDK2AP1, EPHB4, FNDC4, SOX7, RBPMS2, CALCRL, COLEC12, BAMBI, AFAP1L1, JCAD, CARM1, BSG, UBTD1, CBX3P9, KCNK12, LAMB1, TM4SF18, SOSTDC1,
GNA14, ATP6V1C2, PRKACG, FBLIM1, ENG, FGF6, EFEMP1, ESAM, RHOBTB3, PLBD1, NOTCH4, FZD4, ITM2C, DACT2, ARHGAP29, ROR2, EGFL7, TFAP2C, TCL1A, APLP2, SELE, FOXQ1, TEAD2, EDN1, HS3ST3A1,
ADAMTS8, RRM2P2, JAG2, CER1, ID3, ADCY4, LDB2, ASRGL1, PXDN, SEMA3G, PLVAP, AMOTL2, MDK, SOX15, NODAL, ITGA5, FERMT2, FAM162B, SLC2A3, DPPA2, NHERF2, PCDH1, PLOD1, OR10J3, TSPAN18,
CTSV, NR2F6, THSD1, RPRM, BASP1P1, APLNR, BPNT2, PHLDA3, NUDT11, IGF1, CD81, ST13P13, SMAGP, FTH1P23, CYP2S1, APCDD1, DHH, LRIG3, CPXM2, ID1, RPL38, GTF2IP4, SLPI, FTH1P10, IGFBP7,
ADAMTS7, EXOC3L1, FLT1, LDLRAD2, NETO2, DLC1, VWFP1, ADAMTS1, FSCN1, LRRC32, PODXL, PCDH10, TSPAN9, ATP5MC1P3, SERPINE1, TCL1B, PGF, LAMC1, BMP2, CDC42EP4, BOK, HS3ST6, RPS6KA2, TMEM184B, POU5F1,
ANGPT2, HMGA1P3, HTR1B, IGFBP3, PALMD, MAGEB17, PTENP1, TEAD4, RHOJ, CASP12, BMP6, ITM2A, FOXL2, HS6ST1, PAX8, PTCHD3, CASKIN2, LATS2, NECTIN2, HDAC7, MMRN1, NKX1-2, NUDT4, FSCN3, JUN,
TNS2, BCAR1, NID1, SHANK3, ABCC12, AKIRIN1P2, MT-ND1, ACO1, AGL, RAPGEF3, FAM124B, ALPL, PROCR, CHST2, PLXNA2, TMPRSS11E, SFRP4, BHLHA9, CLDN3, RPL6P27, CRIM1, OR52A1, EPAS1, DIPK1B, HES1,
PPP1R3B, TNN, PABPC4L, FGF18, SCGB2A1, ARAP3, WASL, CCM2L, GASK1B, PRXL2A, ITGA9, USP28, IL22RA2, FZD5, CDR2L, SMARCA4, FGF21, CGA, RAD51, MYO1C, TMEM101, PLSCR4, SERPINB9, ARHGAP42, PVR,
ETV4, CLDN5, BCAM, SYNPO, ARL4D, DOC2B, FZD8, HEY2, LTBP2, SHE, FAM184A, IL6ST, COX5AP2, ADAMTS9, TGFBR2, ITGB5, UNC5B, S100A13, MAGEB3, MOS, DOCK9, MAGEA11, DCHS1, THBS1, IHH
